microRNA set: Pip4k2c
Species: Mus musculus
Database: miEAA, miRTarBase mature

microRNAs (3):
mmu-miR-758-3p mmu-miR-124-3p mmu-miR-324-3p
